Organism: Caenorhabditis elegans
Source: Gene Ontology annotations
Aspect: biological process
Evidence codes: IGI genetic interaction

Genes annotated directly (1):
- pph-5 (Serine/threonine specific protein phosphatases domain-containing protein;Serine/threonine-protein phosphatase 5): involved in, IGI with sep-1 PMID:21878498

Further genes annotated to more specific terms (2):
- rap-1 (Ras-related protein Rap-1)
- ZK669.5 (GTP-binding protein Rheb;GTP-binding protein Rhes)

GO term: negative regulation of exocytosis
Any process that stops, prevents, or reduces the frequency, rate or extent of exocytosis.
Identifier: GO:0045920
Synonyms: down regulation of exocytosis; down-regulation of exocytosis; downregulation of exocytosis
Parent terms: is a regulation of exocytosis; is a negative regulation of secretion by cell
Regulates: negatively regulates exocytosis
Child terms with annotated genes: negative regulation of regulated secretory pathway (2)
